Organism: Homo sapiens
Source: Harmonizome dataset GO Biological Process Annotations 2023
Set type: biological process
Association: gene-biological process associations from curated gene annotations
Measurement: association by literature curation

Genes (37):
ANTXR1, EFNA1, EPHA1, EPHB3, FER, FERMT2, FERMT3, FN1, ILK, ITGA4, ITGA8, ITGAV, ITGB3, ITGB7, KIF14, LAMA5, LAMB1, LAMC1, LPXN, MICALL2, MLF2, NELL1, PARVA, PARVB, PARVG,
PEAK1, PIK3R1, POPDC1, PXN, RAC1, RADIL, RHOA, SRCIN1, SRGAP3, TEK, TYRO3, VAMP3

Gene list: substrate adhesion-dependent cell spreading
The morphogenetic process that results in flattening of a cell as a consequence of its adhesion to a substrate. (Gene Ontology, GO_0034446)
Link: http://amigo.geneontology.org/amigo/term/GO_0034446
